MAP3K19 (mitogen-activated protein kinase kinase kinase 19)
Homo sapiens, KEA3, STRING library

Content: functional partners from STRING

Associated proteins (1162):
A1BG-AS1 ABCG5 ABCG8 ACMSD ACTN1 ACTN2 ACTN3 ACTN4 ADCY9 ADGRA1 ADGRA2 ADGRA3 AFG3L2 ANAPC10 ANKRD55 AQP10 AQP3 AQP7 AQP9 AREL1 ARF1 ARF3 ARF4 ARF5 ARF6
ARHGAP27 ARHGEF28 ARHGEF3 ARHGEF37 ARHGEF38 ARHGEF4 ARHGEF9 ARL1 ARL10 ARL11 ARL13B ARL14 ARL15 ARL16 ARL17A ARL17B ARL3 ARL4A ARL4C ARL4D ARL5A ARL5B ARL5C ARL6 ARL8A
ARL8B ARL9 ASH1L ASPM ASPN ATR AURKA AURKB AURKC BCKDK BCL2L10 BGN BIRC2 BIRC3 BIRC5 BIRC6 BIRC7 BIRC8 BLTP3A BLZF1 BOLA2 BOLA2B BUB1 BUB1B-PAK6 BUD31
CAPS CAPS2 CAPSL CCDC157 CCM2 CCM2L CCNA1 CCNA2 CCNB1 CCNB2 CCNB3 CCNE1 CCNE2 CCNF CCNG1 CCNG2 CCNI CCNI2 CCNJL CCNO CCNP CCNT2 CD180 CD40 CDC14A
CDC14B CDC20 CDC20B CDC27 CDC34 CDC37 CDC37L1 CDC42 CDC6 CDC7 CDK1 CDK14 CDK15 CDK16 CDK17 CDK18 CDK2 CDK3 CDK4 CDK6 CDKN3 CELSR2 CENPE CENPL CEP97
CFH CFL1 CFL2 CHAD CHADL CHM CHML CHP1 CHP2 CIB1 CIB4 CLIP4 CLK1 CLK2 CLK3 CLK4 CNBD2 CNPPD1 CNTRL COBLL1 CPLANE2 CPN2 CPVL CRB1 CRYBG3
CSNK1D CSNK1E CSNK1G2 CSNK1G3 CSNK2A1 CSNK2A2 CSNK2A3 CSTF2 CSTF2T CT55 CTSA CTU1 DAAM1 DAAM2 DAOA DARS1 DCN DCTN4 DDB1 DDX49 DDX60 DDX60L DENND1A DENND1B DGAT1
DICER1 DIRAS1 DIRAS2 DIRAS3 DIS3 DIS3L DIS3L2 DMXL1 DMXL2 DNAAF1 DNAAF11 DNAJA1 DNAJA2 DNAJA4 DNAJC27 DNAJC6 DNAL1 DNMBP DRC3 DRC5 DRG1 DRG2 DROSHA DSTN DUSP1
DUSP10 DUSP12 DUSP13B DUSP14 DUSP15 DUSP16 DUSP18 DUSP19 DUSP2 DUSP21 DUSP22 DUSP23 DUSP26 DUSP28 DUSP29 DUSP3 DUSP4 DUSP5 DUSP6 DUSP7 DUSP8 DUSP9 DYRK1A DYRK1B DYRK2
DYRK3 DYRK4 ECM2 ECSIT EFHB EHBP1 EHBP1L1 EHMT1 EHMT2 EIF2AK4 EIF2D EIF6 ELK4 ELP3 EPM2A EPYC ERAS ERBIN ERCC3 ESPL1 EZH1 EZH2 FAM13A FAM162A FAT2
FCHO1 FCHO2 FHDC1 FHL1 FLII FLRT1 FLRT3 FMN1 FMN2 FMNL1 FMO1 FMO2 FMO3 FMO4 FMO5 FMO6P FMOD FNDC3B FOXRED2 FTO FYRD1 FZR1 G2E3 GAK GALK1
GALK2 GAS7 GDI1 GDI2 GEM GLRX3 GLRX5 GLT1D1 GNA11 GNA12 GNA13 GNA14 GNA15 GNAI1 GNAI2 GNAI3 GNAL GNAO1 GNAQ GNAS GNAT1 GNAT2 GNAT3 GNAZ GNB1
GNB2 GNB3 GNB4 GNB5 GP1BA GP1BB GP5 GP9 GPD1 GPD1L GPHRA GPHRB GPN2 GRB14 GRHPR GRID2IP GRIPAP1 GRTP1 GSK3A GSK3B HACE1 HAS1 HAS2 HAS3 HASPIN
HCCS HDAC1 HDAC10 HDAC11 HDAC2 HDAC3 HDAC4 HDAC5 HDAC6 HDAC7 HDAC8 HDAC9 HECTD3 HELZ HELZ2 HIPK1 HIPK2 HIPK3 HIPK4 HMG20A HMG20B HMGB1 HMGB2 HMGB3 HMGB4
HNRNPA1 HRAS HSP90AA1 HSP90AB1 HSP90B1 HSPA9 HUNK HUWE1 IFT25 IGFALS IGSF10 IKBKG ILKAP IMMP2L INF2 INSRR IP6K1 IP6K2 IP6K3 IPMK IQCB1 IQGAP1 IQGAP2 IQGAP3 ISLR
ISLR2 ITSN1 ITSN2 KERA KIF11 KIF12 KIF13A KIF13B KIF14 KIF15 KIF16B KIF17 KIF18A KIF18B KIF19 KIF1A KIF1B KIF1C KIF20A KIF20B KIF21A KIF21B KIF22 KIF23 KIF24
KIF25 KIF26A KIF26B KIF27 KIF2A KIF2B KIF2C KIF3A KIF3B KIF3C KIF4A KIF4B KIF5A KIF5B KIF5C KIF6 KIF7 KIF9 KIFC1 KIFC2 KIFC3 KLHDC1 KMT2A KMT2B KMT2C
KMT2D KMT5A KRAS KREMEN1 KREMEN2 KRT13 LGR4 LGR5 LGR6 LINGO1 LINGO2 LINGO3 LINGO4 LMBRD1 LRCH1 LRCH2 LRCH3 LRCH4 LRFN1 LRFN2 LRFN3 LRFN4 LRFN5 LRG1 LRGUK
LRIG1 LRIG2 LRIG3 LRIT1 LRIT2 LRIT3 LRMDA LRR1 LRRC1 LRRC10 LRRC10B LRRC15 LRRC17 LRRC18 LRRC19 LRRC2 LRRC20 LRRC23 LRRC24 LRRC26 LRRC28 LRRC3 LRRC30 LRRC32 LRRC37A
LRRC37A2 LRRC37A3 LRRC38 LRRC39 LRRC3B LRRC3C LRRC4 LRRC40 LRRC43 LRRC46 LRRC49 LRRC4B LRRC4C LRRC52 LRRC53 LRRC55 LRRC56 LRRC57 LRRC58 LRRC59 LRRC61 LRRC63 LRRC66 LRRC69 LRRC7
LRRC70 LRRC8A LRRC8B LRRC8C LRRC8D LRRC8E LRRC9 LRRCC1 LRRD1 LRRIQ1 LRRIQ3 LRRIQ4 LRRK1 LRRK2 LRRN1 LRRN2 LRRN3 LRRN4 LRRTM1 LRRTM2 LRRTM3 LRRTM4 LRSAM1 LRTM1 LRTM2
LRWD1 LSM1 LUM LYPLAL1 MAD1L1 MAD2L1 MAP2K1 MAP2K2 MAP2K4 MAP2K5 MAP2K7 MAP3K10 MAP3K11 MAP3K4 MAP4K2 MAP4K3 MAP4K4 MAP4K5 MAPK1 MAPK10 MAPK11 MAPK12 MAPK13 MAPK14 MAPK15
MAPK3 MAPK4 MAPK6 MAPK7 MAPK8 MAPK8IP3 MAPK9 MAST1 MCM6 MEF2A MEF2B MEF2C MEF2D MELK MFHAS1 MID2 MOB1A MOB1B MOB2 MOB3A MOB3B MOB3C MOV10 MOV10L1 MPDZ
MRAS MRPL44 MRPS16 MTOR MXRA5 MYH1 MYH10 MYH11 MYH13 MYH14 MYH15 MYH2 MYH3 MYH4 MYH6 MYH7 MYH7B MYH8 MYH9 MYO10 MYO15A MYO16 MYO18A MYO18B MYO19
MYO1A MYO1B MYO1C MYO1D MYO1E MYO1F MYO1G MYO1H MYO3A MYO3B MYO5A MYO5B MYO5C MYO6 MYO7A MYO7B MYO9A MYO9B MYOC MZT2A MZT2B NAIP NCF1 NCF4 NEDD4L
NEDD8 NEDD8-MDP1 NET1 NIM1K NLRP11 NRAS NRROS NSD1 NSD2 NSD3 NYX OGN OGT OMD OMG OPTC ORC1 OXSR1 PAK1 PAK2 PAK3 PAK4 PAK5 PASK PATL1
PATL2 PDCD6IP PDE10A PDE11A PDE2A PDE4A PDE4B PDE4C PDE4D PDE5A PDE6A PDE6B PDE6C PDE7A PDE7B PDE9A PDK1 PDK2 PDK3 PDK4 PDP1 PDP2 PEPD PERP PEX10
PEX12 PGS1 PHF11 PHF6 PHF7 PHLPP1 PHLPP2 PI4KA PI4KB PIDD1 PIK3C2A PIK3C2B PIK3C2G PIK3C3 PIK3CA PIK3CB PIK3CD PIK3CG PIK3R4 PIM1 PIM2 PIM3 PIP4K2C PIP5K1C PKN1
PKN2 PKN3 PLD1 PLD2 PLD6 PLEKHA6 PLEKHH3 PLK1 PLK2 PLK3 PLK4 PLK5 PNPLA8 PODN PODNL1 POLE POLR1A POLR2A POLR3A POU6F1 PP2D1 PPEF1 PPEF2 PPM1A PPM1B
PPM1D PPM1E PPM1F PPM1G PPM1K PPM1L PPM1N PPP1CA PPP1CB PPP1CC PPP1R3B PPP1R7 PPP2CA PPP2CB PPP2R5A PPP2R5B PPP2R5C PPP2R5D PPP2R5E PPP3CA PPP3CB PPP3CC PPP3R1 PPP3R2 PPP4C
PPP5C PPP5D1P PPP6C PPTC7 PRELP PREX1 PREX2 PRKAA1 PRKAA2 PRKAR1A PRKAR1B PRKAR2A PRKAR2B PRKCD PRKCE PRKCH PRKCQ PRKDC PRMT5 PRP4K PSRC1 PSTPIP1 PSTPIP2 PTEN PTPDC1
PTPN1 PTPN12 PTPN18 PTPN2 PTPN20 PTPN22 PTPN23 PTPN5 PTPN7 PTPRG PTPRR PTPRZ1 R3HDM1 R3HDM2 RAB11A RAB11B RAB12 RAB14 RAB17 RAB20 RAB22A RAB24 RAB25 RAB2A RAB2B
RAB31 RAB39A RAB39B RAB3GAP1 RAB42 RAB4A RAB4B RAB5A RAB5B RAB5C RAB6C RABGAP1 RABGAP1L RABL2A RABL2B RAC1 RAC2 RAC3 RAD17 RAD23A RAD23B RADIL RAI1 RALA RALB
RALGPS1 RALGPS2 RALYL RAP1A RAP1B RAP2A RAP2B RAP2C RAPGEF1 RASD1 RASD2 RASGEF1B RASGRF1 RASGRF2 RASGRP1 RASGRP2 RASGRP3 RASGRP4 RASIP1 RASL10A RASL10B RASL11A RASL11B RASL12 REM1
REM2 RERG RERGL RFC3 RFC4 RHEB RHEBL1 RHOA RHOB RHOBTB1 RHOBTB2 RHOBTB3 RHOC RHOD RHOF RHOG RHOH RHOJ RHOQ RHOT1 RHOT2 RHOU RHOV RHPN1 RHPN2
RIF1 RIPK4 RIT1 RIT2 RNASEL RND1 RND2 RND3 RPS27A RPTOR RRAD RRAS RRAS2 RSPO3 RSU1 RTN4R RTN4RL1 RTN4RL2 RXFP1 RXFP2 RXRG SCRIB SDHB SENP6 SENP7
SEPTIN1 SEPTIN2 SEPTIN4 SEPTIN5 SEPTIN7 SERPINC1 SETBP1 SETD1A SETD1B SETD2 SETD7 SETDB1 SETDB2 SETMAR SFN SFSWAP SGIP1 SGSM1 SGSM2 SGSM3 SH3PXD2A SH3PXD2B SHANK1 SHANK2 SHOC2
SKP1 SLC2A10 SLC2A12 SLC2A13 SLC2A6 SLC2A8 SLC45A1 SLC45A2 SLC45A3 SLC45A4 SLC9C2 SLIT1 SLIT2 SLIT3 SMARCAL1 SMC2 SMC4 SMC6 SMG1 SMTNL1 SMYD1 SMYD2 SMYD3 SMYD4 SMYD5
SNRPA1 SOAT1 SOAT2 SOS1 SOS2 SPAG4 SPATA13 SPG7 SPTLC2 SPTLC3 SRF SRM SRPK1 SRPK2 SRPK3 SRSF4 SRSF6 SSH1 SSH2 SSH3 STARD9 STK11 STK24 STK25 STK26
STK38 STK38L STK40 STX10 STX6 STX8 STYX STYXL1 STYXL2 SUN1 SUN2 SUN3 SUN5 SUV39H1 SUV39H2 TAB1 TAOK1 TAOK2 TAOK3 TBC1D10A TBC1D10B TBC1D10C TBC1D12 TBC1D13 TBC1D14
TBC1D15 TBC1D16 TBC1D17 TBC1D2 TBC1D21 TBC1D25 TBC1D26 TBC1D28 TBC1D29P TBC1D2B TBC1D3 TBC1D30 TBC1D3B TBC1D3D TBC1D3F TBC1D3G TBC1D3H TBC1D3K TBC1D3L TBC1D5 TBC1D8 TBC1D8B TBC1D9 TBC1D9B TCERG1L
TCF20 TCF7L2 TEAD1 TEAD2 TEAD3 TEAD4 TEKT1 TEN1-CDK3 TESC TET2 TFAM TG TGFBI THAP1 TIAM1 TIAM2 TLR1 TLR10 TLR2 TLR3 TLR4 TLR5 TLR6 TLR7 TLR8
TLR9 TMEM163 TMEM250 TMEM47 TNPO1 TNPO2 TNS1 TNS2 TNS3 TNS4 TOP3A TOR1AIP1 TOR1AIP2 TOX TOX2 TOX3 TOX4 TPBG TPBGL TPM1 TPM2 TPM3 TPM4 TPTE TPTE2
TRAP1 TRIB1 TRIB2 TRIB3 TRIL TRIM23 TRRAP TSKU TSSK1B TSSK2 TSSK3 TSSK4 TSSK6 TUBGCP3 TUBGCP6 UBE2A UBE2B UBE2C UBE2D1 UBE2D2 UBE2D3 UBE2D4 UBE2E1 UBE2E2 UBE2E3
UBE2G1 UBE2I UBE2J1 UBE2K UBE2L3 UBE2L6 UBE2N UBE2O UBE2R2 UBE2S UBE2T UBE2U UBE2W UBE2Z UBTF UBTFL1 UBXN4 UBXN7 UHMK1 UQCC1 USH1G USP10 USP18 USP24 USP25
USP28 USP34 USP40 USP41P USP47 USP48 USP6 USP6NL USP7 USP9X VASN VPS45 VRK1 VRK2 VRK3 WBP4 WDR38 WDR59 WSCD1 WSCD2 XIAP XRRA1 YAP1 YME1L1 YWHAB
YWHAE YWHAG YWHAH YWHAQ YWHAZ ZDHHC17 ZFP36 ZFP36L1 ZFP36L2 ZMYND15 ZNF469 ZRANB3
